Stromal cells in Adrenal
Homo sapiens, Enrichr library Descartes Cell Types and Tissue 2021

Set type: marker genes of a cell type
Resource: https://descartes.brotmanbaty.org/bbi/human-gene-expression-during-development/

Genes (144):
AARD, ABCA6, ABCC9, ABI3BP, ACTA2, ACTG2, ADAMTS14, ADAMTS15, ADAMTS9-AS1, ADAMTSL3, ADH1B, ADRA1D, AGTR2, ALKBH3-AS1, ANO1, ASPN, BICC1, BMP4, BMS1P3, BPI, C1QTNF7, C1R, C6, C7, CARMN,
CBLN4, CCDC102B, CCDC80, CCN4, CD248, CDH11, CHRDL1, CLDN11, CNTN4-AS2, COL12A1, COL1A1, COL3A1, COL6A3, COLEC11, CYP1B1, CYP4X1, CYP4Z1, DCDC2C, DCN, DIO3, DIRC1, DKK2, DMKN, DNAJC22, EBF3,
EDNRA, EMX2OS, FAP, FGF7, FHL5, FMO1, FMOD, FNDC1, FOXS1, FREM1, GAS2, GATA4, GDNF-AS1, GJB2, GLI2, GLP2R, HHIP, IGFBP3, IGFBP6, IGFN1, IL6, ISLR, ITGA11, ITGBL1, KDELR3,
LAMC3, LINC00702, LINC01031, LINC02873, LINC03041, LOX, LRRC17, LRRC71, LUM, MEOX2, METTL24, MGP, MIR1245A, MIR145, MSC, MXRA5, MYH11, MYOCD, NGF, NPAS1, NPY5R, OGN, OLFML1, OSR1, PAMR1,
PCDH18, PCOLCE, PCOLCE-AS1, PDE1A, PDGFRA, PDGFRL, PI15, PI16, PLA2G5, PODN, POM121L9P, POSTN, PRELP, PRICKLE1, PRRX1, PTCH2, PTH1R, REM1, RSPO2, RSPO3, RXFP1, RXFP2, SCARA5, SFRP2, SGCG,
SRPX2, SULF1, SULT1E1, TAGLN, TBX18, TCF21, TDO2, THBS2, THPO, TMEM119, TRPA1, TRPC4, TWIST2, VIPR2, WNT2, WT1, WT1-AS, ZNF385D, ZNF630-AS1
